# GATA1-19941827-MEL-mouse

Organism: Mus musculus (genes given as human orthologs)
Source: Harmonizome dataset ChEA Transcription Factor Binding Site Profiles
Set type: transcription factor binding site profile
Association: gene-transcription factor binding site profile associations from low-throughput or high-throughput transcription factor functional studies
Measurement: association by data aggregation

Genes (1770):
AASDHPPT, ABAT, ABCA1, ABCA4, ABCB10, ABCC8, ABCG2, ABHD16A, ABHD2, ABHD4, ABI3, ABL1, ABLIM1, ACACA, ACHE, ACKR1, ACOD1, ACOX3, ACOXL, ACP5, ACSF3, ACSL5, ACSS1, ACTL6B, ACTN3,
ACVR1B, ACVRL1, ADAM19, ADAMTS17, ADAMTSL4, ADAMTSL5, ADCK1, ADCY4, ADCY6, ADCY7, ADCY9, ADD1, ADD2, ADD3, ADGRA2, ADGRV1, ADIPOR1, ADIPOR2, ADK, ADM, ADORA3, ADRB2, ADSS1, AFF1, AFF3,
AFF4, AFG3L2, AFMID, AGFG2, AGK, AGMAT, AGO2, AGPAT4, AGR2, AGTR1, AHI1, AHNAK, AIP, AK2, AK8, AKAP13, AKAP5, AKAP6, AKT1, ALAD, ALAS2, ALDH1B1, ALDH2, ALDH5A1, ALDH8A1,
ALG2, ALKBH2, ALKBH4, ALKBH8, ALOX5, ALS2, AMBRA1, AMHR2, AMOTL1, ANGPT1, ANGPTL6, ANGPTL8, ANK1, ANK3, ANKH, ANKRA2, ANKRD2, ANKRD27, ANKRD33B, ANKRD34A, ANKRD35, ANKRD36, ANKRD44, ANKRD6, ANKRD61,
ANKRD9, ANLN, ANO6, ANP32E, ANXA11, ANXA9, AP1M2, AP1S3, AP2A1, AP2A2, AP4B1, AP5S1, APEH, APH1A, APOA1, APOC1, APOE, APOLD1, APPL2, AQP1, AQP2, AQP8, AQP9, AREL1, ARF3,
ARFIP1, ARHGAP17, ARHGAP25, ARHGAP31, ARHGAP35, ARHGAP39, ARHGDIB, ARHGDIG, ARHGEF10L, ARHGEF2, ARHGEF28, ARHGEF37, ARHGEF7, ARID1A, ARID1B, ARL3, ARNT, ARPP21, ARRB1, ARSG, ART4, ARV1, ARVCF, AS3MT, ASAP1,
ASB1, ASB3, ASIC1, ASIC4, ASPG, ATAD5, ATCAY, ATF1, ATF3, ATF4, ATG4D, ATG7, ATP13A2, ATP1A1, ATP1B1, ATP1B3, ATP2A1, ATP2A3, ATP2B1, ATP5MJ, ATP6V1E1, ATP8A1, ATP8A2, ATP8B1, ATRN,
ATXN1, ATXN7, ATXN7L1, B3GAT3, B3GNT3, B4GALT1, B4GALT5, B4GALT6, B9D2, BABAM2, BACH1, BACH2, BAHCC1, BANP, BAZ2B, BBS4, BBS9, BCAS2, BCAS3, BCCIP, BCKDHB, BCKDK, BCL11A, BCL2, BCL2L1,
BCL2L13, BCL9, BCR, BDH1, BFSP2, BIN3, BIRC2, BIRC3, BKGD, BLM, BLMH, BLTP3B, BLVRB, BMP10, BMP2K, BMPER, BNIP2, BNIP3L, BNIPL, BOD1L1, BOLA1, BOLA3, BPGM, BPIFB4, BRD4,
BRF1, BRF2, BSG, BSN, BTBD9, BTG1, BTG2, BTRC, BYSL, C11orf65, C19orf38, C1orf116, C1orf198, C1orf21, C1orf52, C1orf54, C1orf56, C2CD3, C2CD5, C3AR1, C3orf18, C9orf43, CA1, CA2, CA8,
CABIN1, CACNA1C, CALCRL, CALHM2, CAMK2G, CAMTA1, CAPN10, CAPN15, CAPNS1, CAPZA1, CAPZB, CARM1, CARS1, CASP2, CASP7, CASS4, CBFA2T3, CCDC12, CCDC126, CCDC159, CCDC186, CCDC27, CCDC47, CCDC6, CCDC63,
CCDC88C, CCL17, CCNF, CCR3, CCR4, CCR5, CCRL2, CD160, CD180, CD200R1, CD226, CD244, CD274, CD38, CD47, CD48, CD81, CD82, CD84, CDC123, CDC14A, CDC37, CDC42EP2, CDC42EP4, CDC42SE1,
CDC6, CDCA4, CDH23, CDK19, CDK5RAP2, CDK6, CDK8, CDKL1, CDKN2D, CDYL, CELA1, CELF2, CELF4, CENPO, CEP164, CEP170B, CEP250, CEP295, CEP57, CEP68, CEP70, CERS2, CFAP57, CFLAR, CGNL1,
CHCHD6, CHD1L, CHEK2, CHL1, CHLSN, CHORDC1, CHPF, CHRM3, CHRM4, CHRNA4, CHRNA9, CHST1, CHST15, CIART, CIDEB, CISH, CIT, CLBA1, CLCN3, CLCN6, CLEC16A, CLGN, CLINT1, CLK3, CLMN,
CLN8, CLP1, CMA1, CMAS, CMC1, CNNM2, CNPPD1, CNR2, CNST, COBL, COG2, COL15A1, COL18A1, COL2A1, COL4A2, COL4A3, COL4A4, COL5A1, COL5A3, COLQ, COMMD1, COMT, COP1, COPG2, COPS4,
CORO7, COTL1, COX16, COX7A1, CPA6, CPD, CPT1A, CRADD, CRB3, CREB3L1, CREM, CRIP1, CRIP2, CRISPLD2, CRLF3, CRPPA, CSF2, CSF3R, CSNK1D, CSNK1E, CSTPP1, CTBP1, CTC1, CTIF, CTSD,
CTSE, CTSF, CTSL, CTSS, CTTNBP2, CUEDC1, CUEDC2, CUL4A, CYB5B, CYB5R5, CYFIP2, CYP4X1, CYREN, CYTH3, DAAM1, DAD1, DAP3, DAPK2, DAPP1, DAZAP1, DBT, DBX2, DCAF1, DCAKD, DCLK2,
DCLRE1B, DCPS, DCTN6, DDC, DDIAS, DDOST, DDX19A, DDX23, DEF8, DENND1A, DENND2C, DEPDC1B, DEPDC5, DGKG, DGKZ, DHCR7, DIAPH1, DIDO1, DIPK1A, DISC1, DISP2, DLGAP1, DLGAP4, DNAH11, DNAJA3,
DNAJA4, DNAJB3P, DNAJB6, DNASE1, DNASE2, DND1, DNM2, DNM3, DNMT1, DNMT3A, DOCK2, DOCK6, DOCK8, DOHH, DOK2, DOP1B, DPCD, DPF2, DPF3, DPP6, DPY19L1, DPYSL5, DROSHA, DSCAML1, DUS3L,
DUSP5, DUSP8, DYM, DYNC1I2, DYNC2H1, DYNC2I1, DYRK1A, DYRK3, E2F2, E2F4, EAF1, ECM1, ECSIT, EEF2K, EEFSEC, EFHB, EFNA5, EGLN1, EHBP1L1, EHD1, EHF, EHMT1, EIF1, EIF2AK1, EIF3A,
EIF3D, EIF3G, EIF4EBP1, EIF4ENIF1, EIF5A2, EIPR1, ELAVL1, ELF1, ELL2, ELMO3, ELOF1, ELOVL3, EMC9, EMILIN1, EML3, EML6, ENDOD1, ENDOU, ENO1, ENTPD7, EPB41, EPB41L3, EPB42, EPHA2, EPHA8,
EPHB2, EPHB3, EPHX3, EPOR, ERG, ERMP1, ESF1, ESPN, ESYT2, ESYT3, EVI5, EWSR1, EXOC3L1, EXOC6, EXOSC10, EXT1, EZH1, FABP1, FAH, FAHD1, FAIM2, FAM117A, FAM163A, FAM168A, FAM216A,
FAM241A, FAM76B, FAR2, FARP2, FAT3, FBXL12, FBXL19, FBXO11, FBXO34, FCF1, FCGR1A, FDPS, FDX2, FECH, FEM1C, FERMT3, FGD5, FHDC1, FHOD3, FIBCD1, FIG4, FKBP10, FKRP, FLI1, FLT1,
FLT3LG, FMO5, FNDC5, FNDC9, FNTB, FOXJ3, FOXN3, FOXO1, FOXO3, FOXP3, FRMD4A, FRMD5, FRMPD1, FRRS1, FRYL, FSAF1, FZR1, G6PC1, GAB1, GAB2, GABBR2, GABPB2, GADD45A, GALNS, GALNT10,
GALNT6, GALNT7, GAMT, GAN, GANC, GAREM1, GAS2L1, GAS7, GASK1B, GATA1, GATA2, GBP6, GBX1, GCDH, GCHFR, GCNT1, GEMIN7, GET4, GFAP, GFOD1, GFPT2, GFRA1, GID8, GINS4, GLA,
GLG1, GLIPR2, GLIS1, GLRA1, GLRX5, GMPR, GNA11, GNA12, GNA14, GNAL, GNAQ, GNAT2, GNAZ, GNGT2, GNL2, GNPAT, GNPDA1, GOLGA7, GOLPH3, GOLPH3L, GOT1, GP1BA, GP9, GPAM, GPLD1,
GPM6B, GPN3, GPR132, GPR146, GPX1, GPX4, GRAMD1A, GRAMD1C, GRB10, GRB2, GRHL2, GRHL3, GRK5, GRK6, GRM8, GRTP1, GSE1, GSG1L, GSTO2, GTF2A2, GUCD1, GYPA, GYPC, H2AC20, H2BC21,
H2BP2, H3C2, H3C3, H4C14, HACE1, HAGH, HARS1, HAVCR2, HBZ, HDAC11, HDGF, HDHD5, HDLBP, HEATR1, HEMGN, HEMK1, HERC4, HES2, HEXIM2, HGFAC, HIC2, HIPK1, HK1, HKDC1, HLCS,
HMBS, HNRNPH2, HORMAD1, HPCAL1, HPD, HPS4, HRH2, HRH4, HS3ST3A1, HSCB, HSPA4, HSPBAP1, HSPD1, HYCC1, HYPK, IBA57, ICA1, ICA1L, ICAM1, ICAM2, ICAM4, ICAM5, IDH1, IFIH1, IFITM5,
IFNGR2, IFT20, IGF1R, IGF2R, IGFBP6, IKZF1, IL10RA, IL15, IL17B, IL1R1, IL3, IL33, IL4, IL4R, IL6R, IL9R, ILF3, INF2, INKA1, INO80C, INPP5A, INPP5B, INSIG1, INSL6, INTS2,
INTS6L, INTU, IQCK, IQGAP2, IRAG1, IRAG2, IRAK4, IRGQ, ISCA1, ITGA2B, ITGA4, ITGB3, ITGB5, ITGB7, ITSN1, ITSN2, IVNS1ABP, IZUMO4, JAK2, KANK2, KAT2B, KATNAL1, KBTBD3, KCNB1, KCND1,
KCNE3, KCNH6, KCNJ5, KCNK1, KCNN3, KCNN4, KCNQ2, KCTD10, KDR, KEAP1, KEL, KHDRBS3, KHK, KIAA0232, KIF13A, KIF1A, KIF26A, KIF26B, KISS1R, KIT, KLF1, KMT2B, KMT2C, KMT5C, KRI1,
KSR1, KSR2, LAMP1, LANCL1, LAPTM4A, LARGE1, LBX2, LCLAT1, LCP1, LCP2, LDB1, LDLR, LDLRAD3, LDLRAD4, LEO1, LGALS1, LGALS3BP, LGR5, LHPP, LIMK2, LIMS1, LIPC, LMNA, LMNTD2, LOC100507656,
LPCAT1, LPCAT3, LRBA, LRP4, LRP5, LRRC27, LRRC43, LRRC47, LRRC8B, LRRC8C, LRWD1, LTB4R, LTB4R2, LTBP1, LY6G5C, LY6G6D, LY6G6E, LY86, LYL1, LYRM9, LYSMD1, MACF1, MACROD1, MADD, MAFK,
MAGI3, MAML3, MAN1B1, MANBAL, MAP10, MAP2K6, MAP3K1, MAP3K21, MAP3K3, MAP3K5, MAP3K6, MAPKAPK3, MARK1, MARK2, MATCAP2, MAVS, MBNL1, MBOAT2, MBOAT4, MBP, MBTPS1, MC1R, MCL1, MCMBP, MDGA1,
MDGA2, MED12, MED16, MED17, MED20, MED29, MEF2D, MEGF11, MEIS1, MEPCE, METTL6, MFAP2, MGARP, MGAT4A, MGAT5, MGRN1, MGST3, MICAL3, MICALL2, MICU2, MIEF1, MIMS2, MINDY1, MINDY3, MINDY4,
MINPP1, MITF, MKNK1, MLLT11, MMP14, MMP15, MMP27, MMP8, MOB1B, MOB3A, MOB3C, MORN1, MOV10, MPHOSPH9, MPPE1, MPST, MPZL2, MRE11, MRM1, MRPL4, MRPL52, MRPS21, MRTFA, MSANTD4, MSMB,
MSMO1, MST1, MTA1, MTFP1, MTFR1, MTHFD1, MTHFR, MTMR2, MTMR3, MTSS1, MUC1, MVB12B, MXI1, MYLK, MYO15A, MYO18A, MYO5B, N4BP2L1, NAGA, NAT9, NAV2, NCK2, NCKAP5, NCKAP5L, NCOA2,
NCOA3, NCOA4, NDEL1, NDRG3, NDST1, NDST2, NDUFA10, NDUFAF5, NDUFS3, NECAP2, NECTIN2, NEDD4, NEDD4L, NEK6, NEK8, NEURL1B, NFATC1, NFE2, NFIA, NFIX, NFKB1, NFKB2, NFX1, NFYA, NHLRC4,
NHSL3, NINJ1, NINL, NIPA1, NIPBL, NLGN1, NLGN3, NMNAT2, NMRK2, NOA1, NOCT, NOP9, NOS1AP, NOS3, NOTCH1, NOTCH2, NPL, NPLOC4, NPRL3, NPSR1, NRAP, NRF1, NRG3, NRIP1, NRP1,
NRTN, NRXN3, NSD3, NSF, NSL1, NSMAF, NSMCE1, NT5C2, NT5C3A, NT5C3B, NTN3, NTN4, NTPCR, NUDCD3, NUDT14, NUDT3, NUP133, NUP160, NXPE4, NYX, OAF, OARD1, OAS3, ODAD3, ODC1,
ODF2L, OIT3, OPA3, OPTC, OR51B6, OR51M1, ORAI3, ORMDL3, OSBPL1A, OSBPL6, OTOF, OTUB2, OTUD5, P2RX1, P2RX3, P2RX7, P2RY14, P4HA1, P4HA2, PABPN1L, PACS2, PACSIN2, PADI1, PADI3, PAF1,
PAN3, PANX1, PAQR7, PAQR9, PARD3, PARP11, PARP14, PARP6, PARVB, PARVG, PAX5, PAX7, PBX1, PCCA, PCDH7, PCGF1, PCNX2, PCYT1A, PDCD1, PDCD11, PDCD1LG2, PDCD4, PDE10A, PDE4A, PDE4D,
PDE4DIP, PDE6B, PDIA2, PDIK1L, PDZD2, PDZK1, PDZK1IP1, PEG10, PFKL, PFKM, PGAM1, PGAM2, PGBD5, PGC, PGGHG, PGM5, PHACTR4, PHETA2, PHF13, PHF21A, PHGDH, PHRF1, PI16, PI4KB, PIAS3,
PIBF1, PIGG, PIGK, PIGN, PIGQ, PIGY, PIK3CB, PIK3CD, PIK3R2, PIK3R6, PIN1, PINX1, PIP4K2A, PIP5K1A, PIP5K1B, PIRT, PITPNC1, PITPNM1, PITPNM2, PITX3, PIWIL4, PKD1L2, PKD2L2, PKHD1L1, PKLR,
PKM, PLCB2, PLCG2, PLD4, PLEK, PLEK2, PLEKHA3, PLEKHA4, PLEKHA6, PLEKHG3, PLEKHG5, PLEKHM3, PLEKHO1, PLEKHO2, PLET1, PLGRKT, PLIN2, PLSCR3, PLXNA1, PLXNA2, PLXNA4, PLXNC1, PNKD, PNPO, POC5,
POFUT1, POFUT2, POLR1E, POLR2B, POLR2E, POLR3G, POLR3GL, POPDC2, POR, POU2F3, PPAN, PPARGC1B, PPCS, PPFIA1, PPM1A, PPM1D, PPM1E, PPM1L, PPOX, PPP1R10, PPP1R13B, PPP1R15A, PPP1R3F, PPP1R9B, PPP6R1,
PPY, PRAM1, PRCP, PRDX2, PRDX3, PREP, PRKAB1, PRKAG2, PRKAR2B, PRKCA, PRKCE, PRKCI, PRKCQ, PRKCSH, PRKCZ, PRKN, PROCR, PROK1, PROKR1, PRR13, PRR5L, PRUNE1, PRXL2A, PSAT1, PSD,
PSENEN, PSMB2, PSMC3, PSMD4, PSME2, PSMF1, PSTPIP2, PTBP3, PTGDR2, PTK2B, PTP4A3, PTPN12, PTPN22, PTPRA, PTPRB, PTPRE, PTPRJ, PTPRN2, PTPRS, PUM1, PUS7L, PXN, PYCR2, PYROXD2, QTRT1,
R3HDM4, RAB11B, RAB11FIP1, RAB11FIP4, RAB13, RAB36, RAB3D, RAB3IL1, RAB40C, RAB4A, RAB5C, RAB6B, RABEPK, RAC2, RAD51, RAD51B, RAD52, RALB, RALGAPA2, RALGPS1, RAMP1, RANBP10, RANBP3, RAP1A, RAP1GAP,
RAP1GAP2, RAPGEF1, RAPGEF3, RARA, RASAL1, RASGEF1C, RAVER1, RBFA, RBM19, RBM34, RBM38, RBM45, RBP2, RCC2, RECQL5, RELN, RELT, RFTN1, RFX2, RGL1, RGL2, RGS11, RGS12, RGS18, RGS6,
RGS7BP, RHAG, RHBDD1, RHOF, RIC1, RICTOR, RIN3, RMDN3, RMND1, RNASE6, RNASEH2A, RNF115, RNF123, RNF125, RNF130, RNF144B, RNF167, RNF181, RNF220, RNF31, RNF43, ROM1, ROPN1L, ROS1, RP9,
RPH3AL, RPL13A, RPL32, RPP25, RPRD2, RPS27, RPS6KA1, RPS6KA2, RPS9, RPTOR, RRBP1, RREB1, RRP1, RSBN1, RSBN1L, RSPRY1, RTF2, RTL6, RTL8C, RUNX1, RUNX2, RUNX3, RUSF1, RXRA, RYBP,
RYR1, S100A3, S100A4, S100A5, S100A6, S1PR1, S1PR2, S1PR5, SACS, SAMD14, SAMD7, SAMM50, SASH3, SBK1, SCARB1, SCD5, SCHIP1, SCN10A, SCN11A, SCNM1, SCRN1, SCRN2, SCUBE2, SDHB, SDK1,
SDK2, SDSL, SEC14L2, SEC23A, SEC23IP, SEC61B, SEMA4B, SEMA6C, SENP6, SENP7, SERGEF, SERINC4, SESN3, SFI1, SFXN4, SFXN5, SGCG, SH3TC2, SIDT1, SIK2, SIPA1L2, SIPA1L3, SIVA1, SLA, SLAMF7,
SLC11A2, SLC12A4, SLC12A9, SLC14A2, SLC16A10, SLC17A4, SLC18A2, SLC1A2, SLC1A3, SLC1A7, SLC22A20P, SLC22A23, SLC22A3, SLC22A4, SLC22A8, SLC23A3, SLC24A1, SLC25A21, SLC25A23, SLC25A28, SLC25A38, SLC26A9, SLC29A1, SLC2A3, SLC2A7,
SLC2A9, SLC30A10, SLC32A1, SLC35C1, SLC35F3, SLC35F6, SLC38A10, SLC38A12, SLC38A8, SLC39A13, SLC39A8, SLC41A3, SLC43A1, SLC43A3, SLC44A2, SLC46A1, SLC46A3, SLC48A1, SLC49A4, SLC4A1, SLC52A3, SLC5A2, SLC6A20, SLC6A4, SLC6A9,
SLC7A1, SLC7A5, SLC7A7, SLC9A1, SLCO2B1, SLCO3A1, SLX9, SMAD1, SMAP2, SMARCA4, SMCR8, SMDT1, SMTNL1, SMTNL2, SMYD1, SNCA, SND1, SNN, SNRNP25, SNRPD3, SNTG1, SNX3, SNX30, SOAT2, SOBP,
SORBS1, SOX5, SOX6, SP100, SP110, SP140, SP4, SP6, SPACA9, SPAG17, SPATA2L, SPC24, SPDEF, SPECC1, SPECC1L, SPEF1, SPINK4, SPINT1, SPPL3, SPTA1, SPTAN1, SPTB, SPTBN1, SPTBN4, SPTY2D1,
SRGAP2, SRGAP3, SRM, SRPK1, SRRT, SSBP3, SSH1, ST3GAL1, ST3GAL2, ST3GAL3, ST3GAL4, ST3GAL5, ST3GAL6, ST6GALNAC3, ST6GALNAC5, ST7L, ST8SIA1, ST8SIA4, STAB2, STAT3, STEAP3, STIM2, STIP1, STK11, STK24,
STK25, STK3, STN1, STOM, STRADA, STRN4, STX1A, STX7, STX8, SUFU, SUN1, SV2A, SVIL, SYNE2, SYT2, SYTL3, TAB1, TAF1C, TAF1D, TAOK3, TAP2, TAPBP, TAPT1, TARS1, TARS2,
TBC1D1, TBC1D14, TBC1D15, TBC1D22A, TBC1D24, TBC1D2B, TBC1D8, TBCC, TBCE, TBCEL, TBCK, TBX15, TBX4, TBX5, TBXAS1, TCEA2, TCF20, TCF3, TCF7L2, TECPR2, TEDC1, TEDC2, TENM4, TENT4A, TEX19,
TEX2, TFB2M, TFDP1, TFR2, TG, TGFA, TGFB1, TGFBR3, TGIF2, TGM2, THAP3, THEM6, THRA, THSD4, THSD7B, TIAM1, TIGAR, TIGD4, TIMELESS, TIMM29, TK1, TK2, TLCD1, TLCD4, TLX2,
TMBIM1, TMBIM6, TMC2, TMCC2, TMCC3, TMCO4, TMED1, TMEM114, TMEM120B, TMEM123, TMEM131, TMEM139, TMEM140, TMEM14C, TMEM150A, TMEM154, TMEM179, TMEM181, TMEM184A, TMEM198, TMEM205, TMEM222, TMEM278, TMEM86B, TMEM9,
TMEM91, TMOD1, TMPRSS6, TNFAIP1, TNFAIP2, TNK1, TNK2, TNRC6B, TOM1L1, TOMM20, TOP3A, TOPBP1, TOX2, TP53, TPH1, TPH2, TPM1, TRAIP, TRAK1, TRAK2, TRAPPC12, TRAPPC2L, TRAPPC9, TREML4, TRERF1,
TRH, TRIM10, TRIM15, TRIM46, TRIM9, TRIO, TRIP6, TRMT1, TRMT44, TRPM1, TSNAXIP1, TSPAN32, TSPAN33, TSPAN5, TSPOAP1, TSPYL3, TST, TTC13, TTC39A, TTC39B, TTF2, TTYH3, TUBB1, TUBB3, TULP2,
TUT7, TXNIP, TXNRD2, TYK2, UBA7, UBAC2, UBALD2, UBASH3B, UBE2L6, UBE2V1, UBE3B, UBL3, UBL5, UBLCP1, UBP1, UBTD1, UCK2, UCKL1, UCP3, UFSP1, UGT1A1, UGT1A10, UGT1A3, UGT1A5, UGT1A6,
UGT1A9, UNC13D, UNG, UNK, UPP1, UROS, USO1, USP10, USP2, USP20, USP21, USP25, USP4, USP40, USP46, USP7, UTRN, VAMP5, VAMP8, VANGL1, VDAC2, VIT, VKORC1, VPS13C, VPS13D,
VPS37B, VPS45, VPS72, VSTM2L, VSTM5, VWA5B2, VWA7, VWF, WBP2, WDFY3, WDHD1, WDR13, WDR37, WDR59, WIPF1, WIPF2, WIPI1, WNT3A, WRAP53, WWC2, XPNPEP1, XPO6, XPO7, XYLT1, YIPF2,
YPEL1, YPEL4, YWHAZ, ZBTB16, ZBTB38, ZBTB43, ZBTB5, ZC3HAV1, ZCCHC7, ZCWPW1, ZDHHC17, ZDHHC19, ZDHHC5, ZFAND3, ZFAND6, ZFP36, ZFPM1, ZFYVE27, ZFYVE28, ZMAT5, ZMIZ1, ZMYND12, ZMYND8, ZNF146, ZNF213,
ZNF217, ZNF317, ZNF341, ZNF414, ZNF426, ZNF560, ZNF608, ZNF644, ZNF653, ZNF655, ZNF687, ZNF697, ZNF710, ZNF740, ZNF846, ZNFX1, ZRSR2P1, ZSCAN22, ZYX, ZZZ3

Study: PMID:19941827
